Organism: Homo sapiens
Source: miEAA, miRPathDB GO Biological process mature

microRNAs (1):
hsa-miR-140-5p

microRNA set: Golgi to plasma membrane protein transport
